autosomal dominant vitreoretinochoroidopathy
Homo sapiens, Rat Genome Database disease ontology annotations

A hereditary retinal dystrophy characterized by abnormal chorioretinal hypopigmentation and hyperpigmentation typically lying between the vortex veins and the ora serrata for 360 degrees and other ocular developmental anomalies that has material basis in heterozygous mutation in the BEST1 gene on chromosome 11q12.3.

Identifier: DOID:0111569
Synonyms: ADVIRC; Vitreoretinochoroidopathy; Vitreoretinochoroidopathy, Autosomal Dominant, With Nanophthalmos; Vitreoretinochoroidopathy dominant; vitreoretinochoroidopathy with microcornea, glaucoma, and cataract; VRCP
Parent terms: is a autosomal dominant disease; is a choroid disease; is a hereditary retinal dystrophy
Evidence codes: EXP inferred from experiment; IAGP association of genotype and phenotype

Genes annotated directly (1):
- BEST1 (bestrophin 1): EXP from CTD; IAGP from ClinVar; IAGP from OMIM; 6 more
